GOBP_NEUROTRANSMITTER_GATED_ION_CHANNEL_CLUSTERING
Mus musculus, MSigDB 2026.2.Mm, GO biological process

neurotransmitter-gated ion channel clustering

Exact source: GO:0072578

Members (30):
Git1, Pick1, Chrdl1, Lrrtm4, Lhfpl4, Ssh1, Zdhhc2, Dlg4, Zdhhc12, Grip2, Nlgn2, Shank3, Nrxn1, Nsf, Frrs1l, Htr1a, Apoe, Shisa7, Iqsec2, Glrb, Slc7a11, Gria2, Gphn, Slitrk3, Glra3,
Shisa6, Reln, Nlgn1, Ppfia1, Snx27
